Ventral posteromedial nucleus of the thalamus
Mus musculus (genes given as human orthologs), Harmonizome dataset Allen Brain Atlas Adult Mouse Brain Tissue Gene Expression Profiles

Set type: tissue
Association: gene-tissue associations by differential expression of gene across tissues
Measurement: gene expression by in situ hybridization

High expression (910):
GJC1, TMEM131, MYO5A, TSPAN9, SLC35E2B, MB21D2, PCP4, ADARB1, FRYL, GGT7, MCU, EML3, ADARB2, ABHD12B, LHFPL6, SYNJ2, SOCS6, NSMF, GLRX2, KDM3B, RHOU, TMEM139, PPARD, PDP1, MTMR7,
SRXN1, SPTLC2, ACKR3, RAP1GDS1, CAPN10, PTPN4, FAM110B, DEPDC5, ZNF804A, MRPS9, IFT57, THEMIS, EHBP1, KHDC4, FHDC1, EXTL3, NDUFA10, HEXIM1, CRYBG1, USP44, PDZD8, TSPAN14, IYD, KCNC2, SH3D19,
PPP2R5D, PRKCD, PEAK1, SECISBP2L, NCBP3, TP63, PALS2, ITGB3, DNAI1, TAFA4, PLEKHM2, RAB37, NCEH1, CPLX1, DNAAF19, IRAG1, ENAH, RRP9, MINDY2, ERO1B, IFT122, RORA, RAB4A, SIAH1, MEGF9,
CACNB2, TEX56P, CEND1, BOK, FBXO9, ZNF585A, ABCA9, PRDX5, SERGEF, GRK1, MANBA, MRPL3, PALM2AKAP2, PPP4R4, PLCB4, SNAPC5, ELMO1, SYT9, GPR12, IRS2, FRAS1, NSMCE2, SLCO1B3, SLC24A2, GRM1,
NEK1, PPM1H, BOD1L1, ZFAND1, RTTN, MLEC, LEF1, VANGL1, TP53INP2, AFAP1, PTPN3, CATSPERZ, CLMN, PCDHA1, PLEC, ATP11C, ATP2A2, PLEKHG1, VWC2, TTLL7, OGFRL1, ZNF266, TMEM220, GRK3, SCUBE2,
CETN1, TNNT1, RHOB, SLC25A37, ADGRF5, CENPC, CCDC175, NCOA1, ADAMTS15, CHRNB2, UNC45A, SHISAL1, SETD7, RELL1, ELL2, ATP5F1D, WRAP73, SLC6A13, CLPX, NT5DC3, RAMP3, ADAMTS19, MSRB1, GDPD5, RORB,
GABRA4, TLCD4, TSPAN33, RGS16, PABPC5, ARSA, HOMER2, CLEC4M, GABRD, PTF1A, VASH2, FZD6, GDF11, PTPN7, PHACTR4, LRTM2, FEZ2, PPP2CB, ECM1, FAR2, BMERB1, ATXN7L3, GZMA, CACNA1C, SAMD5,
EML1, THSD7A, WFDC9, CFAP107, TASL, IL1RAP, BHLHE23, CD47, FAM20C, HR, TIAM1, INA, C11orf87, ACOT13, POR, FCAMR, ZFAT, TDP2, CCDC136, F2R, APBB2, DHX36, IAH1, AMOTL1, NCAPD3,
CDYL, CAMK1D, ADGRA1, AP4B1, CTHRC1, GBE1, PPM1L, UBE2W, HMMR, ATG4A, KCNQ3, GLRX, FADS6, CDK16, NRIP3, YEATS2, NADK2, CNTN4, GALNT9, NUDT19, CSE1L, MEDAG, CTNNBIP1, SHC3, ARL3,
TRIM65, SLCO2A1, UNC5C, AKAP10, DLST, NRL, NOPCHAP1, GLMN, LPP, ZSCAN21, FH, ZFAND6, PALLD, HAGH, USP48, PEX5L, AIFM1, MYO1B, COMT, DRD3, TMEM164, ARL5C, ARL14EP, POLR1F, RMDN2,
SLC1A1, NGF, PPP2R5E, LYPLA2, NOL9, PRDM6, IL23A, WDR5, SENP1, SLC25A41, ABCF1, SFTPD, UBE2G1, SASH1, PI4K2B, RAD54L2, TXK, UGT2A1, CHRNA4, PKD2, IL1B, ZMAT4, CNKSR3, RMI1, TRMT10C,
UNC119B, RBM48, CNKSR1, ORC2, CDKL5, GALNT17, CIT, IMPA1, COQ9, CYP46A1, ASPRV1, LRRTM1, RBM41, PTGER3, VIPR2, ZBTB38, QRFPR, RGS8, PRICKLE1, NUP37, PRSS37, UFL1, SH2D6, PLEKHA8, IL18R1,
GOT2, TBC1D25, SLITRK6, MMP23B, NEFH, CADM4, TUBGCP5, MGST3, MAP3K21, UGT2B17, RFT1, MECP2, INPP4B, VCF1, PAQR8, PDHX, AKAP6, TSGA13, TFCP2L1, BTBD6, FEN1, OPN3, CCM2, PTPN2, FLT3,
NTNG1, LRRN2, GABRB2, TPGS1, BTBD2, PRSS27, DCAF11, RIOK1, MS4A2, DEPDC1B, B4GALT5, ARID5A, TNFRSF11A, ACTL9, SPOCK1, TTC19, TRNP1, RNF151, UTP11, TSG101, PHYH, STAR, ILDR1, CLMB, TFEB,
FUNDC2, NSUN5, GABBR2, REEP2, GSS, ACAD11, RASSF3, RAB23, ST6GALNAC1, ESYT2, TBC1D14, TRPM2, LAMP2, MYH13, TIMMDC1, POLR1E, ABCA13, FHIP2B, PLEKHD1, RAB3C, AMD1, PRDX2, TSPAN11, APIP, FABP1,
PCDH9, MPC2, DGKI, WNT3, LRRC59, RAD23A, OR1J1, SHANK3, AOPEP, ADPGK, DLGAP4, CPE, GPC1, ADCY10, LPCAT4, FSTL4, SKIC8, ASIC2, SHOX2, RCAN2, COLGALT2, GPCPD1, OR1N2, SLC12A8, CCDC134,
MCF2, ARFGEF2, SNAP23, SPTAN1, YBX3, FCGBP, SYDE1, EPO, RASGEF1B, DCLK2, FAM162B, WNK2, KCNJ9, CASP16P, PHTF1, MICAL2, DIO2, EEF2KMT, NIPSNAP2, HRH3, WRN, CFTR, RPF1, CXorf65, USP13,
SACK1G, OR10A2, TMC5, CRIM1, RGP1, RGS7BP, KITLG, FGD3, MRS2, BRI3BP, NR2F1, ZKSCAN3, PEX2, OR6A2, CACNG5, SEMA4B, ADRB1, EIF2B3, DNAJC15, TMEM163, RAP1GAP, GRK5, FUT9, CARF, RHBDL2,
OSBPL3, FKBP14, AGPAT5, NARF, MTERF1, PCCB, KCNIP4, PARP2, FES, SOX21, CKAP4, MTUS2, MICU1, IGF1R, NLRC3, RNF112, RMND5A, SEMA6A, PPP4R1, TPPP2, CACNB4, IL9R, EPN3, DDX41, SENP8,
NFE2L3, GFRA4, CCDC70, CDC6, INPP5D, PAXX, NUDT4, TAGAP, MMGT1, LAMA5, C14orf93, TESMIN, POLR2F, ARV1, PPP1R9B, R3HCC1L, NIN, TAS2R13, TMEM184C, TSKS, CHRNE, DIXDC1, CTNND1, SYTL3, PHETA2,
ARHGEF37, CPA2, PDE7B, ENTREP1, RAPH1, PNPLA3, SIK3, GEMIN8, CDAN1, TENT4B, LOXL4, AVPI1, DUSP12, MEX3C, MGAT5, KNL1, SLC11A1, SEL1L3, CPSF3, SLC37A4, ANAPC7, C1orf56, MYBPH, TDRD9, TEKT5,
SOCS2, MYH10, MMS22L, TEDC2, MIF4GD, MPND, COL6A6, REV1, TSEN34, NCAPH, CLDND2, GHDC, SPIRE2, INO80C, HERPUD1, GALK2, AGFG1, ANAPC1, TTF2, ARF4, HSPH1, MIX23, DFFB, P2RX4, REPS2,
ADAM11, FLNB, STAMBP, EVA1C, MRPS16, CBX8, ZDHHC22, NHLRC3, CHEK2, KLHL11, MAP3K5, ATG9A, KRT82, XYLT2, MEIOB, RCC2, RASSF10, CCNG1, CD8B, TACC3, MLF2, SLC45A1, ANKRD34C, SERPINE1, MRPL49,
TCF7L1, ZNF189, TXNRD1, SNX24, MPHOSPH9, OLR1, FOXM1, EFNA4, COCH, MFAP3L, TRIP11, L1CAM, PRKG2, KBTBD4, PCDHB11, DYNC2I1, SLC26A9, ZGRF1, ZNF235, GRB14, GRIN2B, INPP5A, FRMPD1, AKR1E2, SAFB2,
OTOP2, TPGS2, XAF1, SDK2, CBX4, CD300LD, GATA5, TBC1D22A, STYXL2, KCNMB3, PGK1, CHD9, TCF7L2, SLC26A1, CYB5R2, TBCK, B3GNT7, KCNA4, GPRC6A, IL27RA, FAM163A, FIGN, IRX4, WDR44, UQCRFS1,
C4orf51, RBM46, RASL11A, DPP9, TOPBP1, SCAMP2, FRMD4A, NOG, PTAR1, SACK1C, CRYBB3, TRAP1, ZDHHC14, SFXN2, ADNP2, CMC1, CCDC102A, MYLK4, TRMT10B, DUOX1, ZRANB1, MYO6, YBEY, ADCY8, COX5A,
SMAD1, THOC1, DAGLA, EPS8L2, CDK19, TLN2, STARD9, DLG3, OFD1, NOXRED1, PINX1, OGG1, FABP4, PLEKHH2, PPM1B, UBA3, DLAT, S100G, CIDEC, CHST2, NDUFS3, ARHGAP44, IRAK4, CTSF, NDUFS4,
RIOK2, FANCL, SERPINA7, GTF2IRD1, SPIRE1, PHACTR2, SIRT7, NOXA1, HAS2, NPB, STRBP, PNMA5, CLVS1, CLASP2, ZCCHC7, ATF4, SNCAIP, ARL14EPL, PRRT4, RBFOX1, ZNF800, DDAH1, TMEM167B, BSN, SCN2B,
ARHGEF40, OSBPL5, UNKL, SFMBT2, NDUFS6, SLC22A2, PMEL, C16orf96, ITGAE, OAZ3, RIMS3, ISG20, SLC36A2, HHATL, TMEM82, PHKA2, ZNF646, ZFP37, ANKRD27, TBK1, BRAT1, OR51F2, PKP2, RETREG1, ITGB1BP1,
SLITRK3, TXLNA, SRGAP1, SPNS3, MED17, SNX30, ATP6AP2, MIEF2, SLX4, GCDH, SAP30BP, ZNF706, TTC5, MAN1A2, KIAA0513, UAP1, PDCD2L, LZIC, GAST, ASAP2, MALSU1, TMPRSS15, CACNA1G, GRSF1, PMVK,
PIRT, KCNC1, CDKN1B, CCDC33, CCDC87, LAPTM4A, SIAH2, GRM4, MADD, NR3C1, SUPV3L1, PUS7, KRT18, TAB3, MRGPRX1, ATRX, MSANTD4, AGTPBP1, ANGPTL2, ARHGAP12, RNF182, ITGA7, APOBEC2, GMNN, CENPL,
BARX1, SELENOW, WWP1, SERF2, MACROH2A1, ITGA2, BCL2L14, ECT2, VAC14, SNX25, YIPF1, RWDD3, INPP4A, PRKCH, NUP35, NDUFAF4, CUX2, AUTS2, AFG1L, PRKD1, SHISA6, KCTD5, ZNF322, RAPGEF6, AP1S1,
SLFN12L, TMEM102, PRPF8, PRODH2, SNX9, C1orf159, GTF3A, BRSK2, ERCC5, PFKM, BICDL2, EDARADD, GCKR, PPFIBP1, ANXA6, UQCRHL, RREB1, KISS1, LRCH1, TRAPPC3, KLHDC9, FGF17, SUN5, CNNM2, COG6,
KANSL3, GPR107, INPP5J, NMRK2, SPSB3, VSX1, AIRIM, CNDP1, MAP3K9, HDAC5, SCFD2, FSAF1, COX7B, RND3, PSTPIP1, TSGA10IP, RABGEF1, BCOR, TBXT, DPP10, INSYN1, CHST11, HELQ, PHLPP1, INPP1,
MYL6B, CST8, SURF6, PFN3, HOXC11, CENPT, RHOBTB3, KAT14, PEPD, CCDC60, NTMT1, KCNA2, TM9SF3, ZFHX3, SLC66A2, NUP85, ZNF385B, CNTLN, FAM185A, TEP1, NUP214, ITGAL, METTL16, PTPRJ, ZNF473,
TSSK1B, CFAP77, TMEM41A, KRT79, GRID2IP, KNDC1, TTC23L, CHAF1A, BRAF, AKAP13, DUSP22, IFT43, OPLAH, SYT7, PIK3R2, IFI16, ALPI, CENPP, TMX3, RTN4RL1, CHML, PIAS4, ATPAF2, ATP5MC3, WDR37,
SLC25A26, ADAMTS16, SEC14L4, TRPC3, WDR91, ZSCAN29, ARCN1, HIPK4, C6orf120, GNAZ

Low expression (674):
CTDSPL, MRGPRX3, CROCC, TMEM217, ARHGAP33, FBN1, HOXA6, AFDN, RPS10, PGC, B3GNT2, FXYD6, PRR9, RPS12, EML5, NEURL1, TRPC5, IQSEC3, RELN, TSR3, EPB41L1, ANTXR1, LMAN2L, ZNF711, WSCD2,
AMER3, CCR8, CADPS2, STAT4, SYN3, RGS10, IL16, ERP29, ATP8A1, ZNF518A, SLC9A3, LAIR1, CRIPTO, FREM2, SCGB3A1, NGEF, PHYHIPL, STARD7, PGRMC1, EID2B, AADACL4, STXBP5L, ACAT2, CUL4B, TSPYL5,
GALNT2, PLA1A, PTN, RHBDF1, IL1RAPL2, CADM1, PAK6, CYGB, PSD, ASPHD2, GARIN5A, CYP2C8, RYR2, PARM1, MMP17, PNMA8B, VANGL2, LOC728392, SSH2, EPHX1, LAYN, GCNT2, GATA4, MLC1, SLC9A9,
CNR1, SLC39A6, CDH9, SLC24A4, PSMF1, SSBP3, ACTN1, PIK3C2A, CXorf66, ERCC6L, INSL5, AKR1B1, TMEM109, NEK8, FXYD1, CACYBP, IGLON5, CASTOR2, RAPGEF4, COL9A2, TSN, PLK5, ERAP1, GK, CSHL1,
CHST15, LRRC58, DPM2, GREB1L, FBXL19, GPRIN1, PARP9, PENK, XBP1, POLE4, FSCN3, HEATR5A, NDUFAF2, ROBO2, CHMP2A, CACNA1E, CTXN2, ALDH4A1, ARHGAP26, CRBN, ACTR3, KLHDC8B, EDDM3B, RCOR2, SLC30A10,
SH3PXD2A, CFLAR, HCN1, PGRMC2, MAN1A1, HM13, IGFBPL1, CYP26A1, HMGCS2, PABPC4, PRLHR, SH2D7, PELI3, NEU2, CTBP2, NLGN2, ASPM, CCDC71L, ENSA, SYT17, MMD2, STX19, DGKB, ATP6V0A4, SERPINI1,
DLG1, LAMA3, SSBP2, SLC9A5, FDFT1, FASN, SYT10, MAP2K1, C1orf21, COL6A1, LRRC34, PRMT2, SEMA6C, HSF2, CFI, C1GALT1, C1orf115, PID1, CELF4, CDC7, RPS6KA2, GTF2A2, MPP4, SMOC2, CACNG8,
CNRIP1, NTN1, PEG10, SPHKAP, PHC2, FCHO2, TMEM45B, STOM, ANKRD6, ADCYAP1R1, ADAMTS12, GPR85, TMEM91, NOD2, NUCB1, B3GALT1, NSDHL, NFYA, RADIL, RAB3B, LRRK2, ISLR, PPP1R3B, RPRM, IGSF21,
NSMCE1, LYPD1, INTS8, SPMIP5, LAMP5, MACO1, PPM1D, SLC25A24, GTF2H2, ZNF780A, NDST4, GGA2, CTSS, NAGK, GORASP1, C8orf34, TMEM44, ADAM2, ADGRA3, GNAI2, SRGAP3, SLC23A3, RPA3, SLC35D4, DGKD,
HYPK, PTGR1, TMEM131L, CD164, MRAP2, DKK3, CPNE6, HPCA, PIK3IP1, PROK2, UNG, PIERCE1, SAMSN1, LHX9, HPS4, KRT84, SYCE3, IFIT1, TRERF1, SLC22A25, ADCY2, ETFB, XCR1, KHDRBS2, GMDS,
XTBD1, SLC22A17, DLGAP2, GSE1, ADORA2A, LRPAP1, RHBDL3, PRSS12, GPM6A, CMIP, DOC2A, FOSL1, BOC, SPNS2, GORASP2, STAG1, DRC11, ARHGDIG, PSMD12, SLC67A2, BCAS2, DDX3X, RSPO2, EIF3K, RAMP2,
GIPC2, PRPF38B, ZEB2, FADS1, RWDD2A, SGSM2, GCA, FBXO47, GRK4, GCK, USP11, IDS, BPIFA3, STARD3NL, NDNF, ADGRF4, CELSR3, MAST2, TAS2R60, C12orf43, GRIK3, HEMGN, CTSK, GFUS, C8orf58,
C20orf173, PDZRN3, BEAN1, RHOQ, PFKFB3, LACC1, GLYCTK, MEST, DNAJC17, CFAP68, TRMT112, MOB1B, QRFP, RBBP8, AARSD1, TAGLN2, TMEM50A, LYSMD3, CDKN2C, PJVK, TERF2, DAB1, SNCA, GLG1, CNTF,
UCK1, GPR26, TMEM219, FASLG, APLP1, PHF7, AKAP8L, ACKR1, PALS1, GABRA5, CNTNAP4, FTH1, MBOAT7, TMEM52, NCAM2, METTL18, TOR1A, ZMYM3, ATL2, CPLANE1, TAP2, PLD3, SLC7A14, USB1, DNAAF6,
SCAMP4, CCDC171, TLR1, SYTL2, RABL3, KLHL7, CYP3A7, CLIC1, TMED3, ADCYAP1, TRIM66, WASHC1, SUSD4, PEX11B, RCAN1, MSMO1, PTPRU, NUP210, DRC1, TMEM234, SNTG1, PKD1L2, SALL3, RAB26, RASGEF1A,
PSMB4, ZNF780B, DIP2C, CCDC106, NNMT, SMOC1, PPP1R9A, MMP16, PODXL2, TCFL5, COG5, FBXO10, GMIP, ZMAT2, KCNT1, COL5A2, PHF6, TST, ZNF286A, CRH, CLN8, SYNE2, ATP2B4, EIF4E3, MAST3,
SLAIN2, SORL1, SCG3, PMEPA1, MAP9, MRPS6, OXA1L, NIPAL1, ALCAM, PAX9, SFRP1, ALDH2, TIMP2, ESYT3, SLC7A5, BAIAP2, HUNK, PCSK1N, TMEM64, SLIT2, EBPL, NUP93, TOMM70, UBR1, RBM34,
RALGDS, RAB5B, ARHGAP20, RFX3, RNPS1, NPTX1, ELFN1, RABGAP1, GAD1, GSTM1, TNR, NOTCH2, SLC9A6, LGALS9B, VAV2, ALG2, SGPL1, DLG2, RPS27A, CRISPLD1, RRM2B, ABHD11, ADD2, SIDT1, EEF1D,
SQLE, HDAC10, PTPRK, ZDBF2, ARHGAP17, HYLS1, CD200, RPS2, PDIA6, AURKAIP1, STX1B, AGPAT4, NDST3, ITFG1, TLE1, BRPF3, MTSS2, ANKFN1, RNF139, PPIL1, PRSS22, SCN3B, TMEM176B, MINAR2, SOX5,
AOX1, DAO, SCGB3A2, NAGA, CACNB1, SCRN1, PAFAH1B3, PLCB1, GSTP1, ZNF474, GRIK5, FBXO22, IQCB1, STMN1, TTLL4, KRT32, PAM, CIMIP2B, CFAP418, KCNC4, TMEM37, OLFM2, PLOD2, ABHD14A, UNC5A,
BTRC, PRXL2B, ATF3, RHPN1, CD96, JPT1, TMEM256, PRKACB, UTRN, SH2D1B, FLRT3, PANX1, COG4, GRM2, COL6A2, THSD7B, ACTL6B, FADS2, PARN, SPEF2, NEK2, CLU, ZNF483, SYNPR, DHRS7,
CNTN5, MRPS18C, PFKFB4, SMG5, NTRK2, VPS26B, GOLGA7B, ZPR1, FAM219B, SF3A1, METTL3, C22orf23, ERBB4, BTG1, PCSK5, SLC9B2, GLIPR1L2, TMEM121, ZFP82, IDO1, P3H4, ANGPT1, SESN3, ARMC2, CCDC178,
AP3B1, VIT, GRXCR1, KPLCE, NPNT, SCPEP1, SUPT6H, AGRP, SLC39A9, GABRG2, RIMKLB, WDR6, SLC1A4, LHX4, LCLAT1, PITPNM2, APOL2, PLEK, MYO5B, PCGF1, DDIT4L, GMPPA, NRP2, MYO1E, PDE4B,
CRYZL1, NAA15, PSME1, PLCB3, INS, SOAT2, C2CD4A, PDIA4, SNX17, ZFX, ACAD10, RHPN2, IL2RA, XXYLT1, CFAP97, JPH4, ECEL1, ADGRL2, CDC73, PIGP, STX12, FUT4, OCSTAMP, WASF1, GUCY1B1,
PIGF, MCEMP1, PER3, AGFG2, CCDC83, KIT, TMCO4, ADISSP, CHTF18, KDM5C, NME3, MAGED1, SORCS1, AMPD1, GSTA3, CIMAP1C, KMT2A, NAPA, PPP1R7, MELK, PARPBP, PKIG, ALDH1B1, MFSD11, IGFBP6,
DTNA, FIBCD1, NYNRIN, LRRC73, PAGR1, CDKN1A, NME8, FDPS, LOC728637, ATAD2, ACP6, WFIKKN2, PJA1, CRIPT, RAB7A, PPP1R18, DTWD1, RPL12, MMP8, TNPO1, MIA, REEP6, MAML3, DCP1B, DCBLD1,
AVPR2, CHD5, FAM135B, RIPPLY3, GRM8, SLC25A14, TMEM237, CCSER1, RPS26, ALS2, PHYHIP, PITPNM3, TLE4, NETO1, BCL6, SAT2, VAMP4, SLITRK4, UBE2C, C1QTNF9B, GABRG1, GLCE, SLC37A1, CIBAR1
